protein targeting to peroxisome
Schizosaccharomyces pombe, Gene Ontology annotations

The process of directing proteins towards the peroxisome, usually using signals contained within the protein.

Identifier: GO:0006625
Synonyms: protein-peroxisome targeting
Parent terms: is a protein targeting; is a establishment of protein localization to peroxisome
Aspect: biological process
Evidence codes: ISO sequence orthology

Genes annotated directly: involved in, ISO (5):
- pex19 (protein Pex19)
- pex14 (protein Pex14)
- pex7 (peroxin-7)
- pex13 (peroxin 13)
- pex3 (peroxin-3 peroxisome import protein)
